# SCMH1 (Scm polycomb group protein homolog 1)

Organism: Homo sapiens
Source: ChEA3 tissue library, innate immunity
Content: genes co-expressed with the factor in samples of this tissue

Co-expressed genes (300):
ZNF550, TROAP, CDC20, GAPDHS, DUTP2, CCNB2, KIF24, KIF20A, DEPDC1B, RP11-252I14.2, RP11-349G13.1, AC114755.7, UNC5CL, RP5-961K14.1, ZNF736P9Y, RP11-585F1.8, HMGB3P6, SNRPEP7, RP11-351O1.4, MTCO2P23, MTCO1P23, SLC25A6P3, PCNPP1, S100G, MTATP6P23,
C4orf50, RP11-368P15.1, OSTCP6, RP11-746M1.8, TRGVB, DYNLL1P7, SPTLC1P5, PTTG1, CTB-88F18.4, RP11-134E15.1, L34079.2, RP11-507K13.6, GAPDHP45, RP11-278L15.7, RP11-5G18.2, ANAPC1, DDX12P, PGAM1P10, CTD-3105H18.4, RP11-413E1.2, CENPE, RP11-799D4.1, RP11-361F15.5, RP1-34B20.4, AC009120.3,
AC013267.1, HNRNPA1P70, IRX4, PSMA2P3, AC138645.1, RPL7P46, BCAS2P1, CIDEC, RP11-490D19.8, RP5-1049G16.4, RP11-120J4.1, RP11-343C2.9, KIF4A, CHCHD2P11, BUB1B, CCNB2P1, RP1-181J22.1, AMY1B, RP11-113K21.1, RP1-209B5.2, RP11-707G14.8, ACTBP12, CTD-3107M8.2, AMY1A, RP13-383K5.4,
SNRPGP18, TPX2, BUB1, QTGAL, MC5R, EPRS1, CDCA8, POLQ, NLRP5, RP1-28C20.1, RP11-3L10.3, RP11-139K1.2, RP3-401D24.1, KLHL8, RPSAP57, HMGN2P32, NDUFA9P1, KIFC1, CH507-9B2.5, RNF26, CTC-281F24.2, ZNF723, ST13P11, AC104843.3, HMGB2P1,
DDX27, CCDC18, TRIP13, RP11-46A10.8, PRRC2A, DIAPH2, SATB2, HMGB2, CTD-2518G19.1, RP11-420H19.3, AC002069.5, ZNF890P, FDFT1, RPL7P33, HNRNPA1P61, YARS1, NCAPD2, XK, H2AC11, PARPBP, RP1-232L24.4, RPL23AP63, PRC1, MYB, ANAPC1P1,
AC025750.5, DPPA2, PLK1, RPL4, CCNB1IP1, RP11-26H16.1, NEK2, TTLL2, ALDH18A1, HCFC1, MEAK7, PTTG3P, ATP8B5P, GOT1, ZNF45, RAB44, NCAPG, PABIR2, ACLY, RP11-79P5.3, MTIF2, MPHOSPH9, UBE2CP2, OTX1, SRPK1,
AC093106.4, KNL1, SASS6, RPS24P6, AC254944.1, R3HDM1, SNHG32, MDN1, KIF23, AZU1, ACP6, METAP1D, AC243945.1, SKP2, MEF2D, ZNF732, KCNN2, ZNF146, PRIM2, NPRL2, PRDM6, HMGB1P1, GFI1, AKR7L, GAPDHP23,
U2SURP, IFITM9P, NUP210, IRX3, CTD-3105H18.14, PPHLN1, TRIT1, ZNF318, RP11-599J14.2, RP11-22B23.1, ARMH1, CDH24, RP11-509M23.1, PRR11, FOXJ3, RP11-430C7.2, ESYT2, MKI67, RUMY3, RP11-347C18.1, MID1IP1, RBMX, CBY3, KIF18B, AK2,
TCERG1, ZNF3, RP11-40H20.5, QRICH1, SCGB1A1, RBL1, MOCS3, ARHGAP11A, ZNF845, OLA1, OXCT2, SQLE, ATP6V1E1P1, PCYOX1L, AHCTF1, PRKDC, HDGF, XAGE1A, AC243687.1, DEPDC1, COX7B2, MED24, ZC3H11A, KNTC1, ARSF,
FAM81A, CTSG, DLX1, VARS1, KNSTRN, EIF3E, C3orf80, SMC4, COX19, RP11-467I20.3, GAPDHP20, ARHGEF6, TOP1MT, URB1, SLC4A1APP1, PHB1P21, FBXO41, KANSL2, RPS6, BAHCC1, RUMY4, BCLAF1, RP11-1396O13.2, HNRNPA1P2, SZT2,
ARL4AP2, HMGA1, KRT17P7, RPS8, SRP72, GTSF1, PBX2, SSX1, RP4-612B15.2, NCAPD3, LYST, GOLGA8M, ALX4, NUCB2, AURKA, MARS1, GUSBP1, EEF2, RNF220, CTD-2290C23.1, DDX11, CRB3, C21orf58, MAD2L1, HMGN2,
POM121, HEATR1, RP11-475E11.2, RP1-273G13.1, CCNB1, NEIL3, PPIAP32, SOHLH2, MTHFD1L, CAD, UCK2, INAVA, PPP5C, HNRNPA3P9, RPL6, XAGE1B, CHAF1A, NFYC, PDCD6IPP2, RP11-382B18.5, LLGL2, TMEM201, RP11-522B15.6, ALG10, RBM26
